Disease: chordoid glioma
Species: Xenopus laevis
Database: Alliance of Genome Resources disease annotations
Description: A high grade glioma that is characterized by the presence of epithelioid cells which express GFAP, and mucinous stroma which contains lymphoplasmacytic infiltrates.
Identifier: DOID:3774
Synonyms: chordoid glioma of 3rd ventricle; chordoid glioma of third ventricle; third ventricle chordoid glioma
Parent terms: is a brain glioma; is a cerebral ventricle cancer
Evidence codes: IEA electronic annotation

Associated genes (2):
- prkca.L (protein kinase C, alpha L homeolog): implicated via orthology, IEA based on PRKCA (Hsa)
- prkca.S (protein kinase C, alpha S homeolog): implicated via orthology, IEA based on PRKCA (Hsa)
